Organism: Caenorhabditis elegans
Source: Gene Ontology annotations
Aspect: cellular component
Further genes annotated only to more specific terms: 10149
Evidence codes: ND no data

Genes annotated directly: is active in, ND (44):
tsct-1, cyp-13B1, C02F12.5, stau-1, acn-1, F26C11.3, dpy-20, col-145, srf-2, cup-16, B0361.4, W10G11.1, gst-3, rec-1, lys-5, cyp-13A10, clec-180, mask-1, bca-1, clec-160, ZK353.4, C50C3.5, xol-1, srd-2, T28A11.16,
K01A12.2, mbug-1, gst-2, irg-1, ttr-5, ttc-39B, M01A8.1, pals-5, F54H12.5, akap-1, nhr-5, gst-9, semi-1, ZK1320.7, F54C8.6, F26F2.1, ZK177.1, gst-8, B0495.5

GO term: cellular_component
A location, relative to cellular compartments and structures, occupied by a macromolecular machine. There are three types of cellular components described in the gene ontology: (1) the cellular anatomical entity where a gene product carries out a molecular function (e.g., plasma membrane, cytoskeleton) or membrane-enclosed compartments (e.g., mitochondrion); (2) virion components, where viral proteins act, and (3) the stable macromolecular complexes of which gene product are parts (e.g., the clathrin complex).
Identifier: GO:0005575
Synonyms: cell or subcellular entity; cellular component
Child terms with annotated genes: protein-containing complex (2379); cellular anatomical structure (10089)
